# hrr

Organism: Homo sapiens
Source: Harmonizome dataset GeneRIF Biological Term Annotations
Set type: biological term
Association: gene-biological term associations from literature-supported statements describing functions of genes
Measurement: association by literature curation

The error-free repair of a double-strand break in DNA in which the broken DNA molecule is repaired using homologous sequences. A strand in the broken DNA searches for a homologous region in an intact chromosome to serve as the template for DNA synthesis. The restoration of two intact DNA molecules results in the exchange, reciprocal or nonreciprocal, of genetic material between the intact DNA molecule and the broken DNA molecule. (Gene Ontology, GO_0000724)

Genes (10):
ATM, MIR335, BRCA2, RBBP8, RNF20, ATR, BRCA1, TP53, RAD18, H2BC3
